MBD1 (methyl-CpG binding domain protein 1)
Homo sapiens, ChEA3 tissue library, circulatory

Content: genes co-expressed with the factor in samples of this tissue

Co-expressed genes (300):
SNAPC4 SUPT5H TOLLIP RAB40C ZNF598 USP20 PPP6R1 AP5Z1 ZNF319 RBCK1 TRIP6 SPHK2 COASY CEP170B STRN4 NDOR1 RELA MED16 LRRC14 ARL8A SCAF1 REXO4 BAHD1 GTF2F1 IKBKG
PLEKHM2 CSNK1D ZNF777 CDC37 TICAM1 ZNF768 TAB1 HGS ZNF512B XAB2 SPNS1 TMEM259 CHERP PEX14 ESS2 R3HDM4 GRINA TRIP10 MAP7D1 GSK3A KLC2 DAGLA RAB5C PISD SGTA
FZR1 MEN1 MAP3K10 KCTD13 ATP13A1 CRTC2 CLPTM1 ASCC2 BRPF1 ZNF628 LRSAM1 TMEM161A SIRT6 ZNF335 VPS37C NAPA TBC1D25 MAPK7 TRMT1 ATP13A2 UBE2J2 ZC3H3 ZNHIT2 ZYX HSF1
POLRMT VAC14 PGAP6 KLF16 TOP3B VAV2 TRIM26 RHBDD3 ANAPC2 RNF123 CLCN7 SLC9A1 TMEM115 GET4 SCRIB DDRGK1 ARHGDIA ORAI1 MED26 NADK C19orf47 SRC SLC38A12 ARHGAP39 MED15
PYCR2 VPS9D1 DHX34 WIZ NECTIN2 GORASP1 ASB6 IQCE ZDHHC8 NSMF CCDC137 SART1 RNF31 TPRN ATP6V0C SSH3 SPINDOC TBKBP1 RAPGEFL1 ZNF696 INTS1 ZNF316 ATG4B ZDHHC18 DCAF15
SCO2 ZNF408 ZNF653 RAB11FIP5 CNOT3 PLOD3 GNB2 MTCH1 FRS3 MED25 EHD1 CCDC97 SLC4A2 CACTIN ST3GAL3 PCNX3 KLHL17 MIER2 INTS5 TFE3 NELFA PRCC ZNF574 RAVER1 GPR108
CC2D1A FBXO10 ZFPL1 GTF2H4 MICALL1 WDR24 TBC1D10B PSMD3 LMF2 FBRS HDAC10 SCAMP4 TBC1D13 ADCK1 ZNF282 CAPN15 AP3D1 CSK AGRN ZBTB7B DNAJB12 DAPK3 CYB561D1 ZBTB45 GPR137
SPPL2B KPTN PHETA1 WDR25 EVI5L IRF2BP1 INTS15 ATG2A TAF6 SLC25A22 DOLPP1 BORCS8-MEF2B SH3GL1 UPF1 SLX9 RAB1B TSSK5P PPP1R12C SLC66A1 CLASRP MAP1S CIZ1 INCA1 ZNF205 DECR2
INPP5E PHRF1 BAG6 TRABD POLR2E TTLL11 ZNF837 CBARP C6orf136 FKRP RABGGTA SHKBP1 EEFSEC METTL25B MRPL4 STARD3 TMEM86B ATP6AP1 MGAT4B FBXL6 ABCF3 DNAJC11 GFER FLYWCH1 SOX15
MGRN1 SLC9A5 ARMC7 CTDP1 CARM1 SYMPK NCOR2 ZBTB9 OSGIN1 BSG TRIM62 ZNF707 RHBDD2 SCAMP3 HOXB2 ASMTL HIC2 GIPC1 ATP5MF-PTCD1 NEURL4 MAP2K2 MAEA GMEB2 RAI1 ZGPAT
STX5 UBQLN4 SUPT6H RHOT2 UBALD1 MSTO2P GPS1 EPHA2 HIRA FOXO3B COPE TMEM11 DPP9 FARSA GAS2L1 PXN CPTP PIGG DBNDD1 SLC52A2 OTUD5 DPP7 ZFP41 RNPEPL1 TBL3
FXR2 PARS2 EDC4 PRKRIP1 PHF23 USP21 KATNB1 FAM53A AKAP8L ELL3 IPO13 PIEZO1 VARS1 STUB1 PORCN SDF4 AXIN1 COL11A2 ZNF687 INF2 DUS1L ADPRS CANT1 SIN3B CASTOR1
